Entorhinal area, lateral part, layer 6a
Mus musculus, Enrichr library Allen Brain Atlas

Set type: genes expressed above or below the brain average in a brain structure
Resource: http://www.brain-map.org/

Up-regulated or higher (301):
Trpv6, Ptf1a, Trps1, Cldn9, Cd44, Ebna1bp2, Ccdc39, Gpr61, Twist2, Entr1, Cited2, Ckap2, Hsh2d, Angpt1, Gstm2, Cpped1, Plxdc2, Wdr33, Gosr1, Glod4, Tspan32, LTO1, Slx4, Srms, Slc30a4,
Lhfpl1, Mmrn2, Lrwd1, Men1, Fkrp, Ocrl, Ptx3, Rnf130, Pxmp2, Zbtb34, Cdh20, Ager, Lyar, Cdca2, Bend7, Zfp64, Slc10a7, Atp10a, Akirin1, C4ORF26, Gmpr2, ZNF648, Xab2, Sgcz, Hint2,
Gpkow, Irak1, Stmn4, Fbrs, Cd1d1, Sfrp4, Rgs3, Siglecg, Srp14, Usp10, Brd7, CALML5, Prpf39, Tbl1x, Scn11a, Trim56, Hif1a, Ihh, Edar, Btla, Lcp1, Ctdp1, Clec1b, Pard6b, Adgrg2,
Trpc5, Ccn2, Zc3h14, Ferd3l, Hoxc11, Nmur2, Ccdc148, Ctsg, Rpl3l, Tgfb3, Rbck1, Mcm7, Tex10, Polq, Ssh1, Topors, Ccl19, Samd4b, Gimap8, Rab43, Mkln1, Capza3, Fam193a, Wwtr1, ZNF280B,
Rbm14, Os9, Tut1, Slc44a2, Gpr21, Eed, Dnajb12, Snx24, Vkorc1l1, Hc, Llgl2, Maco1, Nudt14, Aipl1, Aacs, Jag2, Ift172, Crim1, Zfp366, Baz2a, Grpr, Washc3, Yme1l1, Dbnl, Spata24,
Prr23a1, Xcl1, Mapk14, Ccl5, Plekhm1, C16ORF92, Zbtb10, Patz1, Ppp1r15b, Wwc2, Ankrd26, Ptcra, Esrp1, Rhbdf1, Ccar1, Rnf151, Abtb1, Ankrd42, Cyp1a1, Fstl3, Lima1, Ros1, Crk, Hand1, Cebpa,
Slc16a5, C1ORF64, Cpt1c, Ube2q1, Ets1, Fbf1, Zbtb40, Alg6, Gdf5, Pcf11, Hnrnpul2, C4ORF33, Ddx54, Rundc3b, Rxfp1, PIH1D3, Eeig1, Ercc4, Nudcd3, Man2b1, Txndc15, Pde11a, Mamstr, Zhx3, Stx11,
Ldaf1, Atad2b, Aven, Cby3, Hcrt, Sec16a, Slc17a4, Man1b1, Rcan1, Gabpb2, Ddx42, Cd300lb, Xirp2, Prlhr, Taf9, Birc2, Adam7, Tmem247, Wrap53, Tfpt, Emd, Selplg, Lrfn4, Ubl5, Fdft1,
Anapc7, Yju2, Myct1, Uimc1, Bmp4, Chek1, Cnnm3, Cd68, Vma12, Foxn2, Grp, Vezf1, Tfdp1, H13, Wnt9a, Arid4b, Coq4, Akap1, Podnl1, Birc7, Efl1, Bnip1, Hic1, Marchf4, Cnih3,
Rps6ka4, Nr4a2, Mdfic, Higd1b, Lrrc32, Fam149b, Ftsj3, Dnaja1, Spink5, Megf8, Gpr161, Snx5, Clk1, Plaat5, Mdc1, Tarm1, Polr3h, Rnft2, Pim2, Dbt, Cobll1, Fam120a, Ubiad1, Trarg1, Ptges3l,
Plin2, Ambra1, Luzp2, Casp4, Hoxd8, Espl1, Stom, Pth2r, Fancg, Zfp879, Dzip3, Ttc21b, Usp13, Grin2d, Dsg2, Bnip3l, Aldh3b1, Cpsf4, C1ORF116, Tbcd, Mindy4, Cxxc4, Ptpn6, Bmal2, Mecp2,
Dcn, Prpf38a, Grb7, Astl, Nfatc3, Ppp6c, Senp8, Glis1, Rxrg, Ttll9, Aph1a, Cacng1, Anks3, Fgr, Cdkn2b, Ntsr1, Isg15, Cyp8b1, C6ORF141, Sp4, Cdh2, Prkcsh, Fam53c, Erap1, Thra,
Vps37a

Down-regulated or lower (300):
Acrv1, Actbl2, Acyp2, Adam20, Adamtsl4, Adgrb3, Adgre5, Adgrf4, Ahcy, Aldh1a2, Aldh1l1, Aldh9a1, Amtn, Anxa1, Ap2a1, Arhgef40, Arl9, Arrdc5, Aspn, Atad5, Atpsckmt, Auh, Bean1, Bpnt2, C11ORF65,
C11ORF88, C14ORF119, C16ORF52, C17ORF99, C20ORF141, C20ORF173, C2ORF82, C3ORF20, C3ORF52, C9ORF152, Cacna1c, Ccndbp1, Ccno, Cd82, Cd93, Ceacam19, Cep63, Chd7, Chrne, Chst3, Ckap2l, Clec5a, Cma1, Col1a1, Col5a3,
Cpsf1, Cryba2, Ctdsp2, Ctrl, Cyp1b1, Cyp2s1, CYP4F8, Cyp51, Ddc, Ddx52, Dek, Derl3, Dgka, Dhfr, Dhrs13, Dnajc5b, Dnmt3b, Dsp, Dtd1, Dynlt2b, Enpp4, Epo, Ermp1, Esco2, Fabp4,
FAM127A, Fam169a, Fam3b, Fastkd3, Fbxo28, Fchsd1, Fgf14, Fgf20, Fibp, Fign, Fkbp9, Flt1, Foxi3, Frs3, Fscn3, Fxyd4, Gli1, Glp1r, Glra1, Gls, Golgb1, Golph3l, Gp2, Gpat2, Gpat3,
Gpr139, Gpr4, Gpr65, Gpx1, Gtpbp10, H1f8, Hacl1, Hadhb, Hapln2, Haus1, Hcn3, Higd1a, Hpn, Hvcn1, Idh2, Igf2bp1, Il4i1, Ing1, Inhbc, Inpp5a, Itga2, Itgad, Itgb1, Itih2, Itm2a,
Kcne3, Klhl32, Klhl8, Klk6, Krcc1, Krt31, Krtcap3, Krtdap, Lamp2, Lgals3, Lif, Lingo4, Loxl4, Lpo, Lrrc20, Lrrc3b, Ltbp3, Magee2, Map3k8, Ebf3, Marchf3, Med8, Micall2, Mpzl3, Mrgprg,
Msi1, Musk, Myo1d, Nbas, Ncoa4, Nfatc1, Nfib, Ninj2, Nog, Nop10, Nrg4, Nrip2, Nt5c3, Ntn4, Nup58, Odf4, Or13g1, OR1L6, Or1m1, OR1S1, Or2ag1, OR3A3, Or4e2, Or51s1, OR51T1,
Or6f1, Or6s1, Palb2, Pank2, Paqr6, Pax2, Pcbd1, Pcsk6, Pcyt1a, Pex3, Pex7, Phox2a, Pik3r4, Pkd1l2, Pkn2, Pknox1, Plaat1, Pld5, Plekha8, Plekhg6, Plekhn1, Plod1, Plp2, Pnma3, Polr2b,
Pon3, Ppih, Ppp4r1, Prc1, Prkab1, Prkra, Prpsap2, Ptar1, Rab13, Rab31, Rab3il1, Rai1, Rbl2, Rbm27, Recql5, Reg3a, Rhbdd2, Rhoc, Ripk2, Rnaseh2c, Rpe65, Rpn2, Rrm2b, Rsu1, Rtl3,
S100a3, S100a8, Sall4, Scg2, Sema7a, Serpinf1, Sfr1, Sfswap, SIGLEC8, Slc15a5, Slc25a15, Slc25a24, Slc25a46, Slc26a3, Slc30a10, Slc34a1, Slc35a3, Slc35e1, Slc5a9, Slc6a2, Slc7a10, Slc9a8, Spata3, Spesp1, Srd5a2,
Ston2, Sufu, Synpo, Tbx2, Tceal7, Tead1, Telo2, Tespa1, Tex11, Them5, Timp1, Tktl1, Tmco1, Tmem185b, Tmem215, Tmem45a, Tmem47, Tmx3, Tnfsf14, Tnfsf18, Tom1, Tomm20, Tor1b, Triap1, Trim14,
Trim31, Trim50, Trim9, Tsen15, Ttpa, Txndc8, Ublcp1, Uck2, Ufc1, Usp42, Vwa5a, Vwce, Vwf, Wdfy4, Zbtb5, Zfhx3, Zfhx4, Zfp276, Zfp560, Zfp579, Zfp775, Zic3, ZNF205, ZNF251, Zswim5
